# FBXO42

Organism: Homo sapiens
Source: miEAA, NPInter mature

microRNAs (10):
hsa-miR-186-3p, hsa-miR-769-3p, hsa-miR-4303, hsa-miR-4277, hsa-miR-582-3p, hsa-miR-3128, hsa-miR-139-3p, hsa-miR-148b-3p, hsa-miR-196a-3p, hsa-miR-3182
